Phenotype: abnormal urine enzyme level
Species: Mus musculus
Database: Mouse Genome Informatics, Mammalian Phenotype annotations of single-gene genotypes
Description: any change in the level of enzymes in the urine
Identifier: MP:0001760
Parent terms: is a abnormal urine homeostasis

Genes whose perturbation gives this phenotype (2):
- Bloc1s6 (biogenesis of lysosomal organelles complex-1, subunit 6, pallidin): Bloc1s6<pa>/Bloc1s6<pa> PMID:115747
- Lyst (lysosomal trafficking regulator): Lyst<bg>/Lyst<bg> PMID:408
